Organism: Homo sapiens
Source: Enrichr library Rummagene signatures
Set type: gene sets mined from supplementary tables of open-access papers
Resource: https://rummagene.com/

Labelled up (295):
ABHD14B, AKAP12, ANKRD11, ANXA11, AP3D1, ARF3, ASS1, ATF3, ATF4, ATOX1, ATP5MC2, B4GALT5, BBLN, BCL7C, BIK, BOLA2, BOLA2B, BRAT1, CAPG, CAPNS1, CCDC57, CCDC85B, CCND1, CD151, CD59,
CD81, CDA, CDC34, CDC37, CDK6, CDKN1A, CHCHD10, CHURC1, CIRBP, CLEC11A, CLPP, CLUH, COMMD6, COX14, COX7C, CPNE7, CRIP1, CRIP2, CST3, CST6, CTDNEP1, CTSD, CUX1, CYBA, DGAT1,
DPP7, DUSP5, DVL1, DVL1P1, DYNC1H1, DYNLRB1, EEF1D, EFHD2, EIF2AK4, EIF3G, EPHA2, ERCC1, ERICH1, ETHE1, FAAP20, FAM174C, FAM50A, FAM89B, FASN, FBXL15, FBXO2, FHL2, FKBP2, FLNA, FXYD5,
GAA, GADD45A, GDF15, GFER, GNAI2, GNB2, GPX1, GSN, GTF2F1, GUK1, H1-2, H2BC13, HDGF, HMOX1, HRAS, IER3, IFI27, IFI27L1, IFI27L2, IFI30, IFITM1, IFITM2, IFITM3, IGFBP6, IRAK1,
ISG15, ISYNA1, JMJD8, JUND, JUP, KIF1C, KLK7, KLK8, KRT19, LGALS3BP, LTBP3, MAMDC2, MAP2K2, MAP2K3, METRN, METTL27, MIB2, MIF4GD, MRPL52, MRPS12, MSX1, MT1X, MT2A, MYH9, MYL6B,
MZT2A, MZT2B, NAA10, NBEAL1, NCOR2, NDUFB1, NDUFB7, NENF, NINJ1, NME1-NME2, NME2, NME2P1, NOP53, NPDC1, NPW, NR4A2, NSMF, OST4, PAXX, PFDN5, PHPT1, PINK1, PITPNA, PLCD3, PLEC,
PMAIP1, POLD4, POLR2A, PPP1R14B, PRSS1, PRSS2, PRSS3, PRSS3P2, PRXL2B, PTMS, RAB13, RAB25, RABAC1, RAC2, RALBP1, RBFOX2, RBM15B, RBP1, RELA, REX1BD, RFLNB, RGS10, RHOC, RHOD, RHOF,
RNASEK, RNF181, ROMO1, RPL11, RPL12, RPL13, RPL13A, RPL14, RPL17, RPL18, RPL18A, RPL21, RPL22, RPL22L1, RPL23, RPL23A, RPL24, RPL26, RPL26L1, RPL27A, RPL28, RPL29, RPL30, RPL31, RPL32,
RPL34, RPL35A, RPL36, RPL36A, RPL37, RPL37A, RPL37AP8, RPL38, RPL39, RPL7A, RPL8, RPLP0, RPLP0P6, RPLP1, RPLP2, RPS10, RPS11, RPS12, RPS13, RPS14, RPS15, RPS15A, RPS16, RPS17, RPS18,
RPS19, RPS2, RPS20, RPS21, RPS23, RPS24, RPS25, RPS27, RPS27A, RPS28, RPS29, RPS3, RPS5, RPS8, RPSA, RPSA2, S100A11, S100A13, S100A2, S100A6, SAMD4B, SAT1, SCAND1, SDC4, SELENOM,
SERTAD1, SERTAD2, SFN, SH3BGRL3, SLC16A5, SLC25A22, SLC4A2, SLC52A1, SLC52A2, SLC7A5, SMIM26, SSR4, TAF10, TCF25, TCF3, TIMP1, TIMP2, TKT, TLE5, TMED3, TMEM120B, TMEM184B, TMEM205, TMEM256, TMSB10,
TOMM7, TPT1, TPT1P8, TRIP6, TSPO, TUBB3, UBA52, UBL5, UBXN1, UQCC5, USP36, UXT, VAMP2, VAMP8, VAT1, VPS28, YDJC, YIPF3, ZNF593, ZNF770

Gene set: PMC10015890-ADVS-10-2204177-s003.xlsx-NvsS Up-363 DEGs
Study: PMC10015890
